# pik3ca

Organism: Homo sapiens
Source: Harmonizome dataset GeneRIF Biological Term Annotations
Set type: biological term
Association: gene-biological term associations from literature-supported statements describing functions of genes
Measurement: association by literature curation

phosphatidylinositol-4,5-bisphosphate 3-kinase, catalytic subunit alpha. Phosphatidylinositol 3-kinase is composed of an 85 kDa regulatory subunit and a 110 kDa catalytic subunit. The protein encoded by this gene represents the catalytic subunit, which uses ATP to phosphorylate PtdIns, PtdIns4P and PtdIns(4,5)P2. This gene has been found to be oncogenic and has been implicated in cervical cancers. [provided by RefSeq, Jul 2008] (NCBI Entrez Gene Database, 5290)

Genes (61):
AKT1, AKT2, AKT3, ALK, APC, ARID1A, BRAF, BRCA2, CASP8, CCND1, CDH1, CDK4, CDK6, CDKN2A, CLDN2, CTNNB1, DLC1, EGFR, ERBB2, ESR1, FASLG, FBXW7, FGFR2, FGFR3, FOXP1,
HRAS, IGF1R, INPP4B, JAK2, KEAP1, KMT2D, KRAS, MGMT, MIR1-1, MIR1-2, MIR124-1, MIR375, MKI67, MLH1, MSH2, MTOR, MYC, NFE2L2, NRAS, PAX6, PDPK1, PIK3CA, PIK3CG, PIK3R1, PIK3R2,
PTEN, PTGS2, RAF1, RASSF1, RB1, ROCK1, SGK3, STMN1, TNFSF10, TP53, WNT5A
